Organism: Mus musculus
Source: Rat Genome Database disease ontology annotations
Evidence codes: IAGP association of genotype and phenotype; ISO sequence orthology

Genes annotated directly (1):
- Nlrp3 (NLR family, pyrin domain containing 3): IAGP from MouseDO; ISO from OMIM; ISO from ClinVar PMID:11687797

Disease: CINCA syndrome
An autoimmune disease characterized by neonatal onset of cutaneous symptoms, chronic meningitis, and joint manifestations with recurrent fever and inflammation that has material basis in heterozygous mutation in the NLRP3 gene on chromosome 1q.
Identifier: DOID:0090029
Synonyms: CAPS3; chronic infantile neurological cutaneous and articular syndrome; chronic infantile neurological cutaneous articular syndrome; chronic infantile neurologic cutaneous and articular syndrome; chronic neurologic cutaneous and articular syndrome; CINCA
Parent terms: is a autosomal dominant disease; is a autoimmune disease; is a Cryopyrin-Associated Periodic Syndromes
